peptidyl-lysine trimethylation
Homo sapiens, Harmonizome dataset GO Biological Process Annotations 2025

The methylation of peptidyl-lysine to form peptidyl-N6,N6,N6-trimethyl-L-lysine. (Gene Ontology, GO_0018023)

Link: http://amigo.geneontology.org/amigo/term/GO:0018023
Set type: biological process
Association: gene-biological process associations from curated gene annotations
Measurement: association by literature curation

Genes (7):
ANTKMT, EEF2KMT, SETD3, CSKMT, ATPSCKMT, VCPKMT, SETD2
